Organism: Homo sapiens
Source: DSigDB
Evidence: PubChem bioassay activity

Targets (2):
- AR (androgen receptor): Potency 49.1509 uM
- NFE2L2 (NFE2 like bZIP transcription factor 2): Ratio Potency (uM) 8.09465 uM

Compound: caffeine
